Organism: Drosophila melanogaster
Source: TransmiR v3, ChIP-seq

Level 1: binding at a predicted promoter (4):
dme-mir-10404, dme-mir-7, dme-mir-4981, dme-mir-315

Transcription factor: sta (stubarista)
